# Chagas disease

Organism: Danio rerio
Source: Alliance of Genome Resources disease annotations
Evidence codes: IEA electronic annotation

A trypanosomiasis that is a tropical parasitic disease caused by the flagellate protozoan Trypanosoma cruzi, which is transmitted to humans and other mammals by an insect vector, the blood-sucking assassin bugs of the subfamily Triatominae (family Reduviidae), most commonly species belonging to the Triatoma, Rhodnius, and Panstrongylus genera. The symptoms include fever, fatigue, body aches, headache, rash, loss of appetite, diarrhea, vomiting, swelling of the eyelids and myocarditis.

Associated genes (18):
- mhc2d8.45b1 (major histocompatibility complex class II d8.45b1): implicated via orthology, IEA based on HLA-DRB1 (Hsa)
- vim (vimentin): marker via orthology, IEA based on Vim (Rno); IEA based on VIM (Hsa)
- ifng1 (interferon gamma 1): implicated via orthology, IEA based on Ifng (Rno)
- soat1 (sterol O-acyltransferase 1): implicated via orthology, IEA based on SOAT1 (Hsa)
- mhc2dcb (major histocompatibility complex class II DCB gene): implicated via orthology, IEA based on HLA-DRB1 (Hsa)
- chrm2a (cholinergic receptor, muscarinic 2a): implicated via orthology, IEA based on CHRM2 (Hsa)
- chrm2b (cholinergic receptor, muscarinic 2b): implicated via orthology, IEA based on CHRM2 (Hsa)
- hspa4b (heat shock protein family A (Hsp70) member 4b): implicated via orthology, IEA based on HSPA4 (Hsa)
- f2 (coagulation factor II, thrombin): marker via orthology, IEA based on F2 (Hsa)
- ccl38.6 (chemokine (C-C motif) ligand 38, duplicate 6): marker via orthology, IEA based on Ccl2 (Rno)
- mhc2dab (major histocompatibility complex class II DAB gene): implicated via orthology, IEA based on HLA-DRB1 (Hsa)
- mhc2dbb (major histocompatibility complex class II DBB gene): implicated via orthology, IEA based on HLA-DRB1 (Hsa)
- ccl35.1 (chemokine (C-C motif) ligand 35, duplicate 1): marker via orthology, IEA based on Ccl3 (Rno) | implicated via orthology, IEA based on Ccl5 (Rno)
- mhc2dgb (major histocompatibility complex class II DGB gene): implicated via orthology, IEA based on HLA-DRB1 (Hsa)
- viml (vimentin like): marker via orthology, IEA based on Vim (Rno); IEA based on VIM (Hsa)
- ccl35.2 (chemokine (C-C motif) ligand 35, duplicate 2): implicated via orthology, IEA based on Ccl5 (Rno) | marker via orthology, IEA based on Ccl2 (Rno), Ccl3 (Rno)
- ccl38.1 (chemokine (C-C motif) ligand 38, duplicate 1): marker via orthology, IEA based on Ccl2 (Rno)
- hspa4a (heat shock protein family A (Hsp70) member 4a): implicated via orthology, IEA based on HSPA4 (Hsa)

Identifier: DOID:12140
Synonyms: American trypanosomiasis; Chagas' disease with digestive system involvement; Chagas' disease with nervous system involvement; Chagas' disease with other organ involvement; South American trypanosomiasis
Parent terms: is a trypanosomiasis
